Bile secretion
Homo sapiens, miEAA, KEGG mature

microRNAs (887):
hsa-miR-182-5p, hsa-miR-146a-3p, hsa-miR-6813-5p, hsa-miR-1272, hsa-miR-4708-3p, hsa-miR-3666, hsa-miR-6809-3p, hsa-miR-802, hsa-miR-3620-5p, hsa-miR-6873-5p, hsa-miR-4668-3p, hsa-miR-875-3p, hsa-miR-6879-5p, hsa-miR-548aj-5p, hsa-miR-6847-5p, hsa-miR-142-3p, hsa-miR-4769-3p, hsa-miR-6848-3p, hsa-miR-516b-5p, hsa-miR-181b-3p, hsa-miR-6501-5p, hsa-miR-6783-5p, hsa-miR-4265, hsa-miR-3149, hsa-miR-4736,
hsa-miR-4672, hsa-miR-330-3p, hsa-miR-9-3p, hsa-miR-506-5p, hsa-miR-512-5p, hsa-miR-6818-3p, hsa-miR-18b-5p, hsa-miR-3960, hsa-miR-4707-3p, hsa-miR-657, hsa-let-7b-5p, hsa-miR-144-3p, hsa-miR-7110-3p, hsa-miR-4728-5p, hsa-miR-4776-3p, hsa-miR-4307, hsa-miR-195-5p, hsa-miR-3689c, hsa-miR-212-5p, hsa-miR-450a-2-3p, hsa-miR-3160-5p, hsa-miR-299-5p, hsa-miR-196a-3p, hsa-miR-938, hsa-miR-4496,
hsa-miR-5001-5p, hsa-miR-6779-5p, hsa-miR-4706, hsa-miR-4281, hsa-miR-4784, hsa-miR-6768-5p, hsa-miR-4723-5p, hsa-miR-1292-3p, hsa-miR-6798-5p, hsa-miR-548d-3p, hsa-miR-6893-5p, hsa-miR-140-5p, hsa-miR-152-3p, hsa-miR-7113-3p, hsa-miR-5001-3p, hsa-miR-384, hsa-miR-4660, hsa-miR-5698, hsa-miR-6885-3p, hsa-miR-98-5p, hsa-miR-6851-5p, hsa-miR-548aw, hsa-miR-491-3p, hsa-miR-593-3p, hsa-miR-369-3p,
hsa-miR-513a-5p, hsa-miR-568, hsa-miR-185-5p, hsa-miR-1972, hsa-miR-20a-5p, hsa-miR-432-3p, hsa-miR-302d-3p, hsa-miR-423-3p, hsa-miR-1228-3p, hsa-miR-6867-5p, hsa-miR-3622b-5p, hsa-miR-548c-3p, hsa-miR-4742-3p, hsa-miR-149-3p, hsa-miR-6776-5p, hsa-miR-1249-5p, hsa-miR-185-3p, hsa-miR-6722-3p, hsa-miR-8053, hsa-miR-3922-5p, hsa-miR-2276-3p, hsa-miR-132-3p, hsa-miR-4645-3p, hsa-miR-520g-3p, hsa-miR-4761-5p,
hsa-miR-488-5p, hsa-miR-29b-3p, hsa-miR-636, hsa-miR-500b-3p, hsa-miR-6516-5p, hsa-miR-6716-5p, hsa-miR-197-5p, hsa-miR-4722-3p, hsa-miR-4466, hsa-miR-6807-3p, hsa-miR-323a-5p, hsa-miR-541-3p, hsa-miR-222-3p, hsa-miR-6732-3p, hsa-miR-6504-3p, hsa-miR-219b-5p, hsa-miR-3171, hsa-miR-4530, hsa-miR-3120-3p, hsa-miR-7702, hsa-miR-30b-3p, hsa-miR-199b-3p, hsa-miR-941, hsa-miR-7114-5p, hsa-miR-2682-5p,
hsa-miR-7843-5p, hsa-miR-548s, hsa-miR-4735-3p, hsa-miR-3613-3p, hsa-miR-6838-3p, hsa-miR-4714-5p, hsa-miR-518a-5p, hsa-miR-4659b-3p, hsa-miR-935, hsa-miR-8087, hsa-miR-92a-3p, hsa-miR-596, hsa-miR-3135b, hsa-miR-365a-3p, hsa-miR-3155b, hsa-miR-519d-3p, hsa-miR-4714-3p, hsa-miR-5089-3p, hsa-miR-424-5p, hsa-miR-4251, hsa-miR-4709-5p, hsa-miR-106a-3p, hsa-miR-2909, hsa-miR-484, hsa-miR-492,
hsa-miR-4704-5p, hsa-miR-30c-5p, hsa-miR-548bb-3p, hsa-miR-3121-5p, hsa-miR-6771-3p, hsa-miR-6855-5p, hsa-miR-4687-5p, hsa-miR-215-5p, hsa-miR-4656, hsa-miR-6815-3p, hsa-miR-3157-3p, hsa-miR-4516, hsa-miR-502-3p, hsa-miR-574-5p, hsa-miR-155-3p, hsa-miR-605-5p, hsa-let-7f-1-3p, hsa-miR-3190-3p, hsa-miR-30a-5p, hsa-miR-203a-3p, hsa-miR-19b-3p, hsa-miR-7152-5p, hsa-miR-6073, hsa-miR-6811-3p, hsa-miR-3689a-3p,
hsa-miR-32-5p, hsa-miR-4632-5p, hsa-miR-500a-3p, hsa-miR-3129-5p, hsa-miR-4498, hsa-miR-6742-3p, hsa-miR-4525, hsa-miR-149-5p, hsa-miR-942-5p, hsa-miR-122-5p, hsa-miR-99a-5p, hsa-miR-6084, hsa-miR-6753-5p, hsa-miR-4430, hsa-miR-3064-5p, hsa-miR-20b-5p, hsa-miR-376c-3p, hsa-miR-23a-5p, hsa-miR-1185-2-3p, hsa-miR-93-5p, hsa-miR-494-3p, hsa-miR-4675, hsa-miR-4634, hsa-miR-6890-3p, hsa-miR-8066,
hsa-miR-4753-5p, hsa-miR-1207-5p, hsa-miR-4442, hsa-miR-5571-3p, hsa-miR-92b-3p, hsa-miR-5088-3p, hsa-miR-29a-3p, hsa-miR-650, hsa-miR-21-5p, hsa-miR-525-5p, hsa-miR-615-3p, hsa-miR-3188, hsa-miR-223-3p, hsa-miR-519d-5p, hsa-miR-519c-3p, hsa-miR-1287-3p, hsa-miR-4782-5p, hsa-miR-519a-3p, hsa-miR-4497, hsa-miR-501-5p, hsa-miR-3150b-3p, hsa-miR-7161-5p, hsa-miR-6509-3p, hsa-miR-34b-3p, hsa-miR-548x-5p,
hsa-miR-548g-5p, hsa-miR-329-3p, hsa-miR-4428, hsa-miR-3201, hsa-miR-1205, hsa-miR-193b-3p, hsa-miR-4680-5p, hsa-miR-4635, hsa-miR-125b-5p, hsa-miR-7-1-3p, hsa-miR-1291, hsa-miR-6890-5p, hsa-miR-365a-5p, hsa-miR-3685, hsa-miR-5706, hsa-miR-744-5p, hsa-miR-8076, hsa-miR-3129-3p, hsa-miR-6852-5p, hsa-miR-6823-5p, hsa-miR-6866-5p, hsa-miR-4768-3p, hsa-miR-1307-3p, hsa-miR-4681, hsa-miR-6785-5p,
hsa-miR-544b, hsa-miR-6086, hsa-miR-199a-3p, hsa-miR-3622a-3p, hsa-miR-4781-3p, hsa-miR-7158-3p, hsa-miR-3150a-3p, hsa-miR-526b-3p, hsa-miR-1283, hsa-miR-6808-5p, hsa-miR-548f-5p, hsa-miR-4659a-5p, hsa-miR-3919, hsa-miR-876-5p, hsa-miR-425-3p, hsa-miR-5589-5p, hsa-miR-4438, hsa-miR-548u, hsa-miR-302a-3p, hsa-miR-6134, hsa-miR-6761-5p, hsa-miR-1200, hsa-miR-26b-5p, hsa-miR-450b-5p, hsa-miR-4492,
hsa-miR-5004-5p, hsa-miR-1247-3p, hsa-miR-324-5p, hsa-miR-143-5p, hsa-miR-3133, hsa-miR-138-2-3p, hsa-miR-3187-3p, hsa-miR-27a-3p, hsa-miR-4746-3p, hsa-miR-4457, hsa-miR-6778-5p, hsa-miR-1470, hsa-miR-490-3p, hsa-miR-32-3p, hsa-miR-5571-5p, hsa-miR-329-5p, hsa-miR-4667-3p, hsa-miR-3612, hsa-miR-1976, hsa-miR-7155-5p, hsa-miR-4803, hsa-miR-3689b-3p, hsa-miR-15b-5p, hsa-miR-362-3p, hsa-miR-1296-5p,
hsa-miR-4667-5p, hsa-miR-653-3p, hsa-miR-548z, hsa-miR-6786-5p, hsa-let-7b-3p, hsa-miR-5688, hsa-miR-466, hsa-miR-373-3p, hsa-miR-129-5p, hsa-miR-5583-5p, hsa-miR-3180-5p, hsa-miR-6128, hsa-miR-1273h-5p, hsa-miR-181c-5p, hsa-miR-6083, hsa-miR-4755-3p, hsa-miR-4282, hsa-miR-1284, hsa-miR-623, hsa-miR-2110, hsa-miR-1468-3p, hsa-miR-8064, hsa-miR-6842-3p, hsa-miR-5590-3p, hsa-miR-6871-5p,
hsa-miR-5091, hsa-miR-3943, hsa-miR-19a-3p, hsa-miR-5699-3p, hsa-miR-3934-5p, hsa-miR-376b-3p, hsa-miR-4638-5p, hsa-miR-641, hsa-miR-7845-5p, hsa-miR-3660, hsa-miR-4756-3p, hsa-miR-4326, hsa-miR-4519, hsa-miR-1911-3p, hsa-miR-3189-3p, hsa-miR-142-5p, hsa-miR-22-3p, hsa-miR-4267, hsa-miR-497-3p, hsa-miR-1343-5p, hsa-miR-1587, hsa-miR-6895-3p, hsa-miR-320b, hsa-miR-6786-3p, hsa-miR-6755-5p,
hsa-miR-4695-5p, hsa-miR-520a-5p, hsa-miR-892a, hsa-miR-195-3p, hsa-miR-509-3p, hsa-miR-3924, hsa-miR-527, hsa-miR-4648, hsa-miR-6794-5p, hsa-miR-1246, hsa-miR-765, hsa-miR-340-5p, hsa-miR-190a-3p, hsa-miR-30d-5p, hsa-miR-4531, hsa-miR-3191-3p, hsa-miR-6736-3p, hsa-miR-1322, hsa-miR-513b-5p, hsa-miR-646, hsa-miR-5584-3p, hsa-miR-3605-5p, hsa-miR-4524b-5p, hsa-miR-2117, hsa-miR-15a-5p,
hsa-miR-504-3p, hsa-miR-193b-5p, hsa-miR-7157-3p, hsa-miR-1296-3p, hsa-miR-1197, hsa-miR-150-5p, hsa-miR-6875-3p, hsa-miR-7151-3p, hsa-miR-6829-5p, hsa-miR-495-3p, hsa-miR-377-3p, hsa-miR-548b-3p, hsa-miR-4533, hsa-miR-671-5p, hsa-miR-4659a-3p, hsa-miR-4311, hsa-miR-6835-3p, hsa-miR-4734, hsa-miR-361-5p, hsa-miR-7-5p, hsa-miR-216a-5p, hsa-miR-4290, hsa-miR-2277-3p, hsa-miR-6747-3p, hsa-miR-5047,
hsa-miR-767-5p, hsa-miR-214-5p, hsa-miR-4286, hsa-miR-1914-5p, hsa-miR-627-3p, hsa-miR-548ac, hsa-miR-4540, hsa-miR-7107-5p, hsa-miR-423-5p, hsa-miR-6504-5p, hsa-miR-23b-3p, hsa-miR-4654, hsa-miR-6778-3p, hsa-miR-3942-3p, hsa-miR-19b-1-5p, hsa-miR-6743-5p, hsa-miR-6843-3p, hsa-miR-433-3p, hsa-miR-6832-5p, hsa-miR-4310, hsa-miR-4763-3p, hsa-miR-3940-3p, hsa-miR-4724-5p, hsa-miR-4671-3p, hsa-miR-4691-3p,
hsa-miR-4789-5p, hsa-miR-6870-5p, hsa-miR-940, hsa-miR-4642, hsa-miR-4715-3p, hsa-miR-211-5p, hsa-miR-130b-3p, hsa-miR-365b-5p, hsa-miR-3155a, hsa-miR-6132, hsa-miR-2681-5p, hsa-miR-4700-3p, hsa-miR-410-3p, hsa-miR-4298, hsa-miR-501-3p, hsa-miR-6791-3p, hsa-miR-4323, hsa-miR-6782-5p, hsa-miR-1228-5p, hsa-miR-4514, hsa-miR-1301-3p, hsa-miR-8485, hsa-miR-513a-3p, hsa-miR-7111-3p, hsa-miR-877-5p,
hsa-miR-8065, hsa-miR-510-3p, hsa-miR-4769-5p, hsa-miR-4685-3p, hsa-miR-3177-3p, hsa-miR-4287, hsa-miR-6810-5p, hsa-miR-10a-5p, hsa-miR-29b-2-5p, hsa-miR-6886-3p, hsa-miR-5089-5p, hsa-miR-483-3p, hsa-miR-6880-5p, hsa-miR-519b-3p, hsa-miR-145-5p, hsa-miR-205-3p, hsa-miR-4420, hsa-miR-519e-5p, hsa-miR-4275, hsa-miR-376a-3p, hsa-miR-3184-3p, hsa-miR-148b-3p, hsa-miR-1185-1-3p, hsa-miR-498-5p, hsa-miR-302c-3p,
hsa-miR-383-3p, hsa-miR-6735-5p, hsa-miR-379-3p, hsa-miR-6737-3p, hsa-miR-133a-3p, hsa-miR-8089, hsa-miR-3913-3p, hsa-miR-4668-5p, hsa-miR-454-3p, hsa-miR-33a-5p, hsa-miR-6817-3p, hsa-miR-520h, hsa-miR-4524a-5p, hsa-miR-4505, hsa-miR-4423-3p, hsa-miR-197-3p, hsa-miR-3689d, hsa-miR-302f, hsa-miR-4453, hsa-miR-3622b-3p, hsa-miR-34b-5p, hsa-miR-4762-5p, hsa-miR-451a, hsa-miR-5697, hsa-miR-7156-3p,
hsa-miR-7157-5p, hsa-miR-4295, hsa-miR-29c-3p, hsa-miR-6780b-5p, hsa-miR-3665, hsa-miR-5010-5p, hsa-miR-5692c, hsa-miR-4262, hsa-miR-23b-5p, hsa-miR-30b-5p, hsa-miR-4447, hsa-miR-27b-5p, hsa-miR-4539, hsa-miR-567, hsa-miR-205-5p, hsa-miR-4524b-3p, hsa-miR-1253, hsa-miR-100-5p, hsa-miR-6782-3p, hsa-miR-223-5p, hsa-miR-520a-3p, hsa-miR-101-3p, hsa-miR-4279, hsa-miR-4665-5p, hsa-miR-1199-3p,
hsa-miR-6849-3p, hsa-miR-508-5p, hsa-miR-5695, hsa-miR-1299, hsa-miR-922, hsa-miR-1266-3p, hsa-miR-4324, hsa-miR-186-3p, hsa-miR-4753-3p, hsa-miR-3667-3p, hsa-miR-637, hsa-miR-3121-3p, hsa-miR-3167, hsa-miR-217-5p, hsa-miR-4538, hsa-miR-302b-3p, hsa-miR-449b-3p, hsa-miR-125a-3p, hsa-miR-4700-5p, hsa-miR-593-5p, hsa-miR-877-3p, hsa-miR-5787, hsa-miR-4421, hsa-miR-618, hsa-miR-6804-5p,
hsa-miR-3132, hsa-miR-26a-5p, hsa-miR-141-5p, hsa-miR-5006-3p, hsa-miR-1304-3p, hsa-miR-607, hsa-miR-3190-5p, hsa-miR-4283, hsa-miR-432-5p, hsa-miR-335-5p, hsa-miR-3652, hsa-miR-16-5p, hsa-miR-18a-5p, hsa-miR-744-3p, hsa-miR-625-5p, hsa-miR-515-5p, hsa-miR-4266, hsa-miR-4296, hsa-miR-6826-3p, hsa-miR-4716-3p, hsa-miR-8068, hsa-miR-7851-3p, hsa-miR-6836-5p, hsa-miR-7156-5p, hsa-miR-6868-3p,
hsa-miR-520b-3p, hsa-miR-372-3p, hsa-miR-301a-3p, hsa-miR-4318, hsa-miR-2277-5p, hsa-miR-6870-3p, hsa-miR-331-3p, hsa-miR-5196-5p, hsa-miR-192-3p, hsa-miR-5739, hsa-miR-6506-5p, hsa-miR-6882-3p, hsa-miR-181a-2-3p, hsa-miR-4717-5p, hsa-miR-4508, hsa-miR-629-3p, hsa-miR-338-3p, hsa-miR-4716-5p, hsa-miR-939-5p, hsa-miR-4791, hsa-miR-4274, hsa-miR-134-3p, hsa-miR-449a, hsa-miR-96-5p, hsa-miR-4436b-3p,
hsa-miR-4793-5p, hsa-miR-3610, hsa-miR-302e, hsa-miR-520d-3p, hsa-miR-512-3p, hsa-miR-766-5p, hsa-miR-105-5p, hsa-miR-4446-5p, hsa-miR-1827, hsa-miR-4435, hsa-miR-3682-5p, hsa-miR-619-5p, hsa-miR-1229-5p, hsa-miR-320a-3p, hsa-miR-4467, hsa-miR-4701-5p, hsa-miR-3199, hsa-miR-4257, hsa-miR-4258, hsa-miR-374b-5p, hsa-miR-4273, hsa-miR-4537, hsa-miR-128-3p, hsa-miR-147a, hsa-miR-4755-5p,
hsa-miR-4778-3p, hsa-miR-6817-5p, hsa-miR-503-5p, hsa-miR-6772-3p, hsa-miR-5692b, hsa-miR-181b-2-3p, hsa-miR-24-3p, hsa-miR-136-5p, hsa-miR-6780a-5p, hsa-miR-3671, hsa-miR-634, hsa-miR-4433b-3p, hsa-miR-5003-5p, hsa-miR-6511a-5p, hsa-miR-3926, hsa-miR-409-3p, hsa-miR-6879-3p, hsa-miR-4472, hsa-miR-17-5p, hsa-miR-675-5p, hsa-miR-762, hsa-miR-6765-3p, hsa-miR-1538, hsa-miR-6727-3p, hsa-miR-1-3p,
hsa-miR-124-3p, hsa-miR-5011-5p, hsa-miR-381-3p, hsa-miR-192-5p, hsa-miR-3184-5p, hsa-miR-1229-3p, hsa-miR-588, hsa-miR-4723-3p, hsa-miR-93-3p, hsa-miR-3911, hsa-miR-2467-3p, hsa-miR-656-3p, hsa-miR-216a-3p, hsa-miR-4741, hsa-miR-4301, hsa-miR-644a, hsa-miR-106a-5p, hsa-miR-7853-5p, hsa-miR-510-5p, hsa-miR-8072, hsa-miR-1250-5p, hsa-miR-3681-3p, hsa-miR-186-5p, hsa-miR-204-5p, hsa-miR-888-3p,
hsa-miR-541-5p, hsa-miR-16-2-3p, hsa-miR-6516-3p, hsa-miR-7106-5p, hsa-miR-196a-5p, hsa-miR-27b-3p, hsa-miR-30e-5p, hsa-miR-548au-3p, hsa-miR-6763-5p, hsa-miR-3074-5p, hsa-miR-889-3p, hsa-miR-718, hsa-miR-486-3p, hsa-miR-7704, hsa-miR-187-5p, hsa-let-7d-5p, hsa-miR-7111-5p, hsa-miR-1262, hsa-miR-324-3p, hsa-miR-215-3p, hsa-miR-4768-5p, hsa-miR-99b-3p, hsa-miR-4322, hsa-miR-6804-3p, hsa-miR-141-3p,
hsa-miR-4779, hsa-miR-5008-3p, hsa-miR-196b-5p, hsa-miR-660-3p, hsa-miR-509-3-5p, hsa-miR-4786-5p, hsa-miR-216b-5p, hsa-miR-513b-3p, hsa-miR-6746-5p, hsa-miR-520e-3p, hsa-miR-6797-5p, hsa-miR-6771-5p, hsa-miR-4455, hsa-miR-3692-3p, hsa-miR-1909-3p, hsa-miR-4747-5p, hsa-miR-511-5p, hsa-miR-4666a-3p, hsa-miR-148a-3p, hsa-miR-455-3p, hsa-miR-4448, hsa-miR-1910-3p, hsa-miR-4423-5p, hsa-miR-1225-3p, hsa-miR-513c-3p,
hsa-miR-1233-5p, hsa-miR-98-3p, hsa-miR-4436b-5p, hsa-miR-3616-3p, hsa-miR-4268, hsa-miR-5094, hsa-miR-4789-3p, hsa-miR-6773-3p, hsa-miR-1302, hsa-miR-574-3p, hsa-miR-199a-5p, hsa-miR-181a-5p, hsa-miR-449b-5p, hsa-miR-6873-3p, hsa-miR-328-3p, hsa-miR-4284, hsa-miR-7-2-3p, hsa-miR-6856-3p, hsa-miR-301b-3p, hsa-miR-3191-5p, hsa-miR-6828-5p, hsa-miR-6832-3p, hsa-miR-7154-3p, hsa-miR-181d-5p, hsa-miR-6799-5p,
hsa-miR-6769b-3p, hsa-let-7f-2-3p, hsa-miR-5703, hsa-miR-26b-3p, hsa-miR-511-3p, hsa-miR-6867-3p, hsa-miR-939-3p, hsa-miR-4659b-5p, hsa-miR-5585-3p, hsa-miR-4693-5p, hsa-miR-7847-3p, hsa-miR-106b-5p, hsa-miR-1275, hsa-miR-6757-3p, hsa-miR-4725-3p, hsa-miR-4526, hsa-miR-6807-5p, hsa-miR-300, hsa-miR-1343-3p, hsa-miR-6836-3p, hsa-miR-520f-3p, hsa-miR-890, hsa-miR-19b-2-5p, hsa-miR-3936, hsa-miR-7109-5p,
hsa-miR-6845-3p, hsa-miR-6079, hsa-miR-6833-3p, hsa-miR-18a-3p, hsa-miR-19a-5p, hsa-miR-6514-3p, hsa-miR-188-3p, hsa-miR-3978, hsa-miR-524-5p, hsa-miR-7977, hsa-miR-155-5p, hsa-miR-4643, hsa-miR-130a-3p, hsa-miR-6080, hsa-miR-520d-5p, hsa-miR-520c-3p, hsa-miR-6795-3p, hsa-miR-6085, hsa-miR-374a-5p, hsa-miR-3664-5p, hsa-miR-1248, hsa-miR-6829-3p, hsa-miR-539-5p, hsa-miR-6827-5p, hsa-miR-6511b-5p,
hsa-miR-6833-5p, hsa-miR-422a, hsa-miR-509-5p, hsa-miR-8052, hsa-miR-3170, hsa-miR-339-5p, hsa-miR-944, hsa-miR-4747-3p, hsa-miR-4783-5p, hsa-miR-4271, hsa-miR-874-3p, hsa-miR-3192-5p, hsa-miR-6515-5p, hsa-miR-212-3p, hsa-miR-218-5p, hsa-miR-203b-3p, hsa-miR-6825-5p, hsa-miR-4795-5p, hsa-miR-4692, hsa-miR-34a-5p, hsa-miR-3617-5p, hsa-miR-4418, hsa-miR-2392, hsa-miR-4280, hsa-miR-873-5p,
hsa-miR-449c-5p, hsa-miR-4524a-3p, hsa-miR-1252-3p, hsa-miR-132-5p, hsa-miR-4477a, hsa-miR-7975, hsa-miR-1277-5p, hsa-miR-532-3p, hsa-miR-3123, hsa-miR-6783-3p, hsa-miR-4433a-3p, hsa-miR-3183, hsa-miR-603, hsa-miR-4724-3p, hsa-miR-3944-5p, hsa-miR-181b-5p, hsa-miR-5196-3p, hsa-miR-4999-5p, hsa-miR-377-5p, hsa-miR-6811-5p, hsa-miR-4469, hsa-miR-6734-3p, hsa-miR-33b-5p, hsa-miR-4749-5p, hsa-miR-6741-3p,
hsa-miR-4314, hsa-miR-4731-5p, hsa-miR-6838-5p, hsa-miR-3664-3p, hsa-miR-6741-5p, hsa-miR-411-3p, hsa-miR-3606-3p, hsa-miR-1281, hsa-miR-6857-5p, hsa-miR-3124-3p, hsa-miR-5590-5p, hsa-miR-4745-3p, hsa-miR-1234-3p, hsa-miR-297, hsa-miR-34c-5p, hsa-miR-497-5p, hsa-miR-4639-3p, hsa-miR-411-5p, hsa-miR-548h-3p, hsa-miR-194-3p, hsa-miR-6894-5p, hsa-miR-6499-3p, hsa-miR-760, hsa-miR-5586-5p, hsa-miR-4688,
hsa-miR-6883-5p, hsa-miR-654-5p, hsa-miR-4434, hsa-miR-487a-3p, hsa-let-7a-3p, hsa-miR-5690, hsa-miR-6720-3p, hsa-miR-10b-5p, hsa-miR-1226-3p, hsa-miR-130b-5p, hsa-miR-6847-3p, hsa-miR-3941
